Organism: Danio rerio
Source: FishEnrichr library WikiPathways 2018
Set type: genes taking part in a curated pathway

Genes (90):
atp5f1a, atp5f1b, atp5f1c, atp5f1d, atp5f1e, atp5if1a, atp5mc1, atp5mc3a, atp5mea, atp5mg, atp5pb, atp5pd, atp5po, cox11, cox15, cox17, cox4i1, cox5aa, cox5bb, cox6a1, cox6b1, cox6c, cox7a1, cox7a2a, cox7a2l,
cox7b, cox8b, coxfa4a, dmac2l, LOC100535765, mt-atp6, mt-co1, mt-co2, mt-co3, mt-cyb, mt-nd1, mt-nd2, mt-nd3, mt-nd4, mt-nd4l, mt-nd5, mt-nd6, ndufa1, ndufa10, ndufa12, ndufa2, ndufa5, ndufa6, ndufa7, ndufa8,
ndufab1b, ndufb10, ndufb2, ndufb3, ndufb4, ndufb5, ndufb6, ndufb7, ndufb8, ndufb9, ndufc1, ndufc2, ndufs1, ndufs2, ndufs3, ndufs4, ndufs5, ndufs6, ndufs7, ndufs8a, ndufv1, ndufv2, sco1, sdha, sdhda,
si:ch211-140m22.7, si:dkey-21c1.4, slc25a14, slc25a27, slc25a4, slc25a6, surf1, ucp2, uqcr10, uqcrb, uqcrc1, uqcrc2a, uqcrfs1, uqcrh, uqcrq

Gene set: Electron Transport Chain WP1339
